PMC6522544-41467 2019 9937 MOESM5 ESM.xlsx-CACGTG V MYC Q2-Unnamed 0 MYC
Homo sapiens, Enrichr library Rummagene transcription factors

Study: PMC6522544
Set type: gene sets mined from supplementary tables of open-access papers
Resource: https://rummagene.com/

Genes (20):
- VARS2 (valyl-tRNA synthetase 2, mitochondrial)
- JOSD1 (Josephin domain containing 1)
- RUSC1 (RUN and SH3 domain containing 1)
- POLR3A (RNA polymerase III subunit A)
- POLH (DNA polymerase eta)
- DOP1A (DOP1 leucine zipper like protein A)
- FAF1 (Fas associated factor 1)
- RAB31 (RAB31, member RAS oncogene family)
- ADSS2 (adenylosuccinate synthase 2)
- FGF14 (fibroblast growth factor 14)
- KANSL1L (KAT8 regulatory NSL complex subunit 1 like)
- USP34 (ubiquitin specific peptidase 34)
- LMLN (leishmanolysin like peptidase)
- ZNF771 (zinc finger protein 771)
- VGF (VGF nerve growth factor inducible)
- E2F8 (E2F transcription factor 8)
- HYAL2 (hyaluronidase 2)
- DNMT3A (DNA methyltransferase 3 alpha)
- BAX (BCL2 associated X, apoptosis regulator)
- SLC6A15 (solute carrier family 6 member 15)
